HNRNPU HepG2
Homo sapiens, ENCODE eCLIP, as collected in the RBP Gene Set Collection v1.0

Content: genes whose RNA carries reproducible eCLIP peaks of the protein in the named cell line

Bound RNAs (151):
MAGI1-IT1, NFE2L2, HNRNPUL1, TNK2, GPAM, COPB1, GMDS, HPN, ARHGEF10L, TET3, MAP4K4, TRIM65, ACSM3, CERS4, AGT, ANKRD11, SMAD3, ZMYND8, ARID1B, LINC00511, MLXIPL, ACTN1, PPP1R37, SYNCRIP, HIF1A,
TMEM181, CPNE1, ATP6V0A1, SHB, CRIM1, PVT1, GREB1, AGFG2, YAP1, LIMK2, GOSR2, DLEU1, RALY, BCL2L1, FOXP4, SLC22A23, DYNC1LI2, EVA1A, EFHC1, FMNL2, PITPNA, ZNF580, OAF, INO80E, VPS9D1,
ZBTB7B, RNF43, NKD1, NPAS2, LRMDA, SPRED2, GPC3, ZNRF3-IT1, KIF1C, PCBP4, SLC67A1, ARFGEF2, SREBF1, HS6ST1, GCLC, NLGN2, MGAT5, CMIP, PNPLA3, PAQR8, NPM1, MSI2, SEPTIN9, ZNRF3, MAPK1,
KCTD21, RRBP1, KCNQ1OT1, ELL2, C2orf72, MAN1A1, GPT2, WDR6, NEAT1, SH3PXD2A, RPS6KA3, CTDSPL, ACTN4, ZNF581, SLC23A2, SERPINA3, DHCR24, STARD13, TCEA3, RELN, IRF3, SLC35H1, HIBCH, PDE4D, FNDC3B,
CREB3L2, HLF, MCEE, PLCXD1, BRD2, WWC2, SPTSSA, NEDD4L, TMEM37, FTCD, HIPK2, ZXDC, DCUN1D2, MZT2A, HS2ST1, FARP1, AGAP1, NINL, ATXN1, SH3BP4, CHN2, GUSBP18, PLCB1, ZFAS1, BLCAP,
MARK4, FDPS, TTI1, DLGAP4, SRC, SAMD4A, FOXN3, SLC39A14, EIPR1, MAGI1, TARBP1, GPR35, SPTBN1, SCARB1, SLC2A1, GDPD5, LRRC41, COL27A1, SFXN5, SNTB1, MED16, LTBP3, NOTUM, EGLN3, ZHX2,
TAF4
